# THAP11 (THAP domain containing 11) (part 4 of 5)

Organism: Homo sapiens
Source: UniBind robust binding sites
Method: ChIP-seq peaks with a well-placed motif match, within 1000 bases of a transcription start site; from most of the collection's experiments

Genes with a site, most supported first, continued:
SERTAD1, AC010271.2, BLVRB, SPTBN4, SHKBP1, ITPKC, COQ8B, RAB4B, ENSG00000171570, EGLN2, CYP2S1, TMEM91, TGFB1, B9D2, DMAC2, RPS19, ARHGEF1, POU2F2, ENSG00000254887, MIR4323, DEDD2, ZNF526, GSK3A, ENSG00000279539, ERF,
ENSG00000268643, TMEM145, ENSG00000213904, CEACAM1, ZNF575, XRCC1, PINLYP, L34079.3, ZNF576, IRGQ, SRRM5, ZNF428, CADM4, PLAUR, MIR4531, CEACAM16-AS1, ENSG00000252200, ENSG00000288773, APOC2, CLPTM1, CLASRP, GEMIN7, PPP1R37, ENSG00000267348, TRAPPC6A,
BLOC1S3, CKM, FOSB, RTN2, PPM1N, VASP, EML2, EML2-AS1, SIX5, NANOS2, CCDC61, IGFL4, ENSG00000277748, PPP5C, ENSG00000269151, ENSG00000279161, DACT3-AS1, PRKD2, AC008635.1, STRN4, FKRP, NPAS1, SAE1, MIR3190, MIR3191,
DHX34, ENSG00000288827, SLC8A2, KPTN, ENSG00000268061, EHD2, NOP53, SELENOW, ODAD1, GRIN2D, SULT2B1, SACK1E, SPHK2, RPL18, AC022154.1, DBP, SEC1P, IZUMO1, RNU6-317P, HSD17B14, PPP1R15A, TULP2, BAX, CGB2, ENSG00000267335,
CGB1, SNRNP70, PPFIA3, C19orf73, DKKL1, FLT3LG, ENSG00000273189, RPL13A, COX6CP7, RCN3, PRRG2, NOSIP, PRMT1, FUZ, PNKP, AKT1S1, MYH14, AC008655.2, POLD1, ENSG00000142539, C19orf48P, KLK15, ETFB, AC008750.5, FPR1,
ZNF577, ZNF649-AS1, ZNF350, ZNF615, ZNF614, ZNF432, AC011468.5, ZNF480, AC010320.3, ZNF701, ZNF83, LOC122539214, ZNF28, ZNF468, ZNF816, ZNF816-ZNF321P, ZNF160, ZNF347, ENSG00000291131, ZNF765, ENSG00000274892, ENSG00000270347, ENSG00000269842, SEPTIN7P8, ENSG00000238150,
MYADM, ENSG00000228323, PRKCG, CACNG8, CNOT3, LENG1, RPS9, AC245052.1, AC245884.8, LENG8, LENG8-AS1, ENSG00000267110, AC010327.5, AC010327.7, TMEM86B, PPP6R1, BRSK1, COX6B2, ENSG00000279063, SBK2, ZNF524, FIZ1, ZNF581, ZNF580, EPN1,
AC008735.2, LINC01864, ZSCAN5A-AS1, AC006116.6, AC006116.9, ZNF542P, ZNF835, ENSG00000268723, ZNF671, ENSG00000268750, ENSG00000288830, ZNF329, ZNF544, ENSG00000283515, ZNF497, ENSG00000252211, ENSG00000268230, ENSG00000269054, RPS5, MIR4754, ZBTB45, TRIM28, RN7SL525P, CHMP2A, UBE2M,
ENSG00000267858, FAM110C, SH3YL1, ACP1, RNASEH1, RNASEH1-DT, ENSG00000286905, COLEC11, ENSG00000289136, CMPK2, ENSG00000236790, ENSG00000236008, ID2, KIDINS220, ASAP2, IAH1, ADAM17, ENSG00000271855, ENSG00000289033, AC104794.4, KLF11, HPCAL1, LOC101929691, NOL10, RN7SL832P,
PDIA6, KCNF1, FLJ33534, CIMIP5, ENSG00000230952, GREB1, NTSR2, LOC100506405, AC012456.2, LOC100506474, DDX1, ENSG00000279663, VSNL1, LINC01376, MIR4757, WDR35, WDR35-DT, LAPTM4A, ENSG00000223734, RPS16P2, SDC1, HS1BP3-IT1, HS1BP3, LDAH, AC115619.1,
AC010872.2, ATAD2B, UBXN2A, SF3B6, FAM228B, TP53I3, PFN4, ENSG00000276087, ITSN2, NCOA1, CENPO, PTRHD1, DNAJC27, DNAJC27-AS1, DNMT3A, ENSG00000289567, DTNB, SELENOI, ADGRF3, CIMIP2C, CENPA, AGBL5, KHK, ABHD1, SLC30A3,
PPM1G, NRBP1, CCDC121, GPN1, SUPT7L, SLC4A1AP, LOC105374378, TRMT61B, LCLAT1, EHD3, SLC30A6, SLC30A6-DT, BIRC6, TTC27, LTBP1, RASGRP3, HEATR5B, GPATCH11, SULT6B1, CEBPZOS, NDUFAF7, CEBPZ, RNU6-939P, QPCT, ENSG00000285925,
CYP1B1, CYP1B1-AS1, ATL2, LINC02613, ENSG00000271443, DHX57, MORN2, MAP4K3, THUMPD2, PKDCC, COX7A2L, HAAO, ENSG00000288886, ENSG00000289082, ENSG00000232202, AC010883.3, PLEKHH2, C1GALT1C1L, PREPL, CAMKMT, SRBD1, LINC01820, TTC7A, MCFD2, AC093732.1,
CALM2, ENSG00000273269, EPCAM, MSH2, KCNK12, FBXO11, LOC100506235, PPP1R21, ENSG00000272663, STON1-GTF2A1L, ERLEC1, ENSG00000115239, SPTBN1, RNU6-433P, RTN4, MTIF2, CCDC88A, CFAP36, PPP4R3B-DT, PNPT1, CCDC85A, FANCL, AC007250.1, BCL11A, PAPOLG,
REL, REL-DT, RNA5SP95, PUS10, PEX13, SANBR, ENSG00000212978, DEMA1, AHSA2P, USP34, USP34-DT, ENSG00000213486, LOC107985767, ENSG00000289855, FAM161A, ENSG00000289247, CCT4, ENSG00000229221, VPS54, ENSG00000226756, SLC1A4, ACTR2, ENSG00000273763, LINC03050, ENSG00000226819,
ETAA1, LINC01829, PPP3R1, AC017083.1, GFPT1, NFU1, AC092431.1, ANXA4, MXD1, PCBP1, PCBP1-AS1, PCYOX1, SNRPG, TIMCC, AC022201.2, TGFA, FIGLA, VAX2, ENSG00000277764, RN7SL160P, TEX261, LOC105374796, ENSG00000258881, MCEE, MPHOSPH10,
PAIP2B, SPR, EMX1, AC012366.1, SMYD5, ALMS1, ENSG00000285068, DUSP11, STAMBP, DGUOK, TET3, AC073046.1, ENSG00000257800, BOLA3, BOLA3-DT, MTHFD2, AC073263.2, SLC4A5, DCTN1, INO80B, INO80B-WBP1, MOGS, AC005041.5, MRPL53, LOC102724497,
LOC102724482, HK2, LINC01293, TACR1-AS1, LOC124906195, GCFC2, AC005034.6, CTNNA2, AC106874.1, TMSB10, AC022210.2, TCF7L1, TGOLN2, ENSG00000290110, MAT2A, PARTICL, GGCX, VAMP8, USP39, RNU1-38P, ENSG00000229498, ST3GAL5, ENSG00000232504, KDM3A, CHMP3,
RMND5A, RNF103-CHMP3, CD8A, ENSG00000266931, ANAPC1P2, AC092651.3, RNU2-63P, LOC105374852, KRCC1, ENSG00000288734, IGKV6D-41, ENSG00000287362, FAHD2A, ENSG00000248821, ANKRD36C, ENSG00000291176, ADRA2B, ASTL, STARD7, ENSG00000204685, ITPRIPL1, NCAPH, NEURL3, CNNM4, ANKRD39,
FAHD2B, ENSG00000279791, ANKRD36B, COX5B, ACTR1B, LOC124900516, TMEM131, CNGA3, AC092675.2, INPP4A, MGAT4A, REV1, NMS, LINC01849, AC092168.2, RPL31, AC016738.1, CNOT11, SLC67A2, TMEM182, LINC01831, LINC01159, MRPS9, MRPS9-AS2, FHL2,
UXS1, SULT1C4, ENSG00000271284, LIMS1, GCC2-AS1, RANBP2, ENSG00000259863, SEPTIN10, SOWAHC, NPHP1, MTLN, ACOXL-AS1, BCL2L11, AC017002.6, ANAPC1, MERTK, ZC3H6, RGPD8, TTL, CHCHD5, SLC20A1, ENSG00000237753, IL1RN, ENSG00000225398, MIR1302-3,
ENSG00000287165, WASH2P, DDX11L2, RABL2A, RPL23AP7, SLC35F5, DPP10, DDX18, CCDC93, ENSG00000279227, ENSG00000226856, TMEM37, CFAP221, TMEM177, PTPN4, RALB, GLI2, RNU4ATAC, ENSG00000265451, TSN, BIN1, ERCC3, AC068282.1, AC068282.2, PROC,
LIMS2, GPR17, SFT2D3, WDR33, POLR2D, UGGT1, ENSG00000289982, HS6ST1, LINC01856, POTEF, MED15P9, VMA22, IMP4, ENSG00000223349, ENSG00000290700, AMER3, LOC124907890, ARHGEF4, FAM168B, MIR4784, CDRT15P3, AC103564.1, CCNT2, ENSG00000224043, MCM6,
SPOPL, ENSG00000228043, ENSG00000229143, ORC4, MBD5, AC105402.4, RND3, NMI, RIF1, ARL5A, CACNB4, ENSG00000283228, AC079790.1, STAM2, AC079790.2, AC012066.2, RPRM, ACVR1C, ACVR1, UPP2, CD302, AC009961.4, TANK, ENSG00000224467, LINC01806,
PSMD14-DT, DPP4, ENSG00000230918, IFIH1, GCA, SCN3A, SCN2A, RN7SKP152, SCN9A, B3GALT1, AC073050.1, STK39, LRP2, PPIG, PHOSPHO2, CFAP210, ENSG00000213160, METTL5, GAD1, GORASP2, METAP1D, LOC105373742, ITGA6, ENSG00000232788, MAP3K20,
CDCA7, SP3, ENSG00000289296, OLA1, CIRSR, SCRN3, AC010894.3, CHN1, ATP5MC3, LNPK, HOXD1, HAGLR, MIR7704, MTX2, LINC01116, LINC01117, AC092162.2, AC074286.1, MIR3128, NFE2L2, AC079305.1, AGPS, AGPS-DT, RBM45, CHROMR,
UBE2E3, ENSG00000236153, MIR4437, ENSG00000289389, DNAJC10, NCKAP1, DUSP19, NUP35, FSIP2, ENSG00000226747, ENSG00000224323, ITGAV, TFPI, PMS1, ORMDL1, AKAP19, HIBCH, MFSD6, GLS, STAT1, MYO1B, MYO1B-AS1, CAVIN2, ENSG00000213946, ENSG00000226242,
STK17B, HECW2, SF3B1, HSPE1, HSPD1, HSPE1-MOB4, MOB4, MARS2, PLCL1, SATB2, C2orf69, LOC101927687, TYW5, MAIP1, KCTD18, AOX1, ENSG00000237166, BZW1, BZW1-AS1, CLK1, NIF3L1, PPIL3, CFLAR, CFLAR-AS1, CASP10,
CASP8, TMEM237, AC007279.2, ALS2, PSMA2P3, AC079354.2, SUMO1, NOP58, BMPR2, AC064836.3, ICA1L, NBEAL1, CYP20A1, ENSG00000289294, ABI2, PPIAP68, AC007679.1, FAM237A, AC096772.1, FZD5, AC083900.1, RPL9P14, IDH1, IDH1-AS1, MAP2,
UNC80, ACADL, CPS1, LANCL1, ERBB4, SPAG16, ENSG00000196096, VWC2L, LOC102724849, AC122136.1, MREG, RPL37A, RPL37A-DT, ENSG00000233143, DIRC3, MIR6809, TMBIM1, CATIP, CDK5R2, CFAP65, MIR3131, ABCB6, STK16, GLB1L, TUBA4A,
TUBA4B, MIR153-1, AC114803.1, PTPRN, SPEGNB, EPHA4, CT75, MOGAT1, ACSL3, SCG2, CUL3, AGFG1, MIR5703, RNA5SP121, LOC124907995, DNER, SP140L, ENSG00000279964, CAB39, ARMC9, AC017104.3, NMUR1, NPPC, DIS3L2, CHRND,
EIF4E2, TIGD1, MIR5001, EFHD1, ENSG00000237126, NGEF, LOC101928881, INPP5D, DGKD, ENSG00000280744, SH3BP4, AGAP1-IT1, GBX2, GBX2-AS1, LRRFIP1, RAMP1, ILKAP, HES6, PER2, ENSG00000283635, IFT54, OTOS, AC124861.2, GPC1, ANKMY1,
DUSP28, GPR35, AGXT, MAB21L4, SNED1, AC093585.1, FARP2, ING5, D2HGDH, AC114730.1, NEU4, ENSG00000235151, PDCD1, ENSG00000233806, ENSG00000289556, AL034548.1, ZCCHC3, NRSN2, NRSN2-AS1, TBC1D20, SRXN1, SCRT2, ENSG00000270299, SLC52A3, FAM110A,
PSMF1, AL110114.1, RAD21L1, SNPH, SDCBP2, SDCBP2-AS1, FKBP1A, ENSG00000274322, MIR6869, LOC100289473, SIRPA, AL117335.1, PDYN-AS1, STK35, ENSG00000226644, ENSG00000286022, AL121899.4, NOP56, MIR1292, EBF4, PTPRA, DDRGK1, ITPA, ENSG00000289494, DNAAF9,
ADISSP, CDC25B, MAVS, PANK2, ENSG00000229539, SMOX, ADRA1D, AL133396.2, RASSF2, SLC23A2, PCNA, LINC00654, ENSG00000225640, SHLD1, CHGB, TRMT6, MCM8, ENSG00000286235, FERMT1, TMX4, ENSG00000229766, ENSG00000182621, PAK5, SNAP25, SNAP25-AS1,
JAG1, ENSG00000230990, AL161938.1, BTBD3, ISM1, ESF1, NDUFAF5, SEL1L2, MACROD2, FLRT3, SNRPB2, AL034428.1, BFSP1, DSTN, AL035045.1, SNX5, MGME1, KAT14, PET117, RN7SL14P, DZANK1, POLR3F, SMIM26, ENSG00000284776, DTD1,
NAA20, KIZ, RNA5SP477, XRN2, AL117332.1, ENSG00000233492, LOC284788, LOC105372564, LINC00261, LINC01431, GZF1, CST9, ACSS1, ENTPD6, ABHD12, GINS1, NANP, ZNF337-AS1, ENSG00000236542, ENSG00000175170, FRG1CP, ENSG00000291100, FRG1BP, HM13, MCTS2,
HM13-IT1, BCL2L1, ENSG00000226239, KIF3B, ENSG00000287850, NOL4L, LOC101929698, AL133343.1, C20orf203, DNMT3B, MAPRE1, BPIFB1, CBFA2T2, E2F1, ZNF341, LOC124904890, RALY, RALY-AS1, XPOTP1, ENSG00000181741, AL109923.1, DYNLRB1, ENSG00000231034, TP53INP2, MMP24,
ENSG00000279253, UQCC1, GDF5, ERGIC3, CPNE1, RBM12, ROMO1, NFS1, RBM39, ENSG00000289872, LOC124904972, PHF20, NORAD, AL035420.3, TGIF2, DLGAP4-AS1, ENSG00000289373, DSN1, MANBAL, SRC, BLCAP, AL109614.1, CTNNBL1, TTI1, RPRD1B,
TGM2, AL391095.3, SNHG17, ACTR5, SACK1D, AL023803.2, MAFB, CHD6, L3MBTL1, IFT52, Z98752.4, MYBL2, OSER1, OSER1-DT, FITM2, HNF4A-AS1, TTPAL, ADA, KCNK15, AL118522.1, TOMM34, STK4, STK4-DT, ENSG00000283142, LOC101929863,
SDC4, DBNDD2, UBE2C, CTSA, NEURL2, PCIF1, AL162458.1, ZNF335, SLC12A5, SLC12A5-AS1, RPL13P2, CD40, SLC35H1, LOC124904917, SLC13A3, AL133520.1, TP53RK, ENSG00000271784, LOC101927377, ENSG00000289329, AL354813.1, SULF2, RNA5SP486, LINC00494, AL035106.1,
ARFGEF2, CSE1L, CSE1L-DT, DDX27, KCNB1, B4GALT5, SPATA2, KRT18P4, SNAI1, LINC01275, LINC01271, PTPN1, RIPOR3, PARD6B, BCAS4, ZFP64, LINC01524, TSHZ2, ENSG00000231703, MIR4756, BCAS1, CYP24A1, PFDN4, CASS4, AL109806.2,
RAE1, PCK1, RAB22A, ENSG00000291067, VAPB, GNAS, ENSG00000225806, NELFCD, ENSG00000285091, ATP5F1E, ENSG00000289837, AL389889.1, SYCP2, FAM217B, MIR3195, LSM14B, ENSG00000289236, PSMA7, SS18L1, MTG2, ENSG00000289537, HRH3, ADRM1, ENSG00000275437, AL499627.1,
SLCO4A1, AL357033.1, SLCO4A1-AS1, TCFL5, ENSG00000236527, AL117379.1, ENSG00000272259, NKAIN4, ARFGAP1, PTK6, STMN3, ENSG00000273047, MYT1, PCMTD2, IQSEC3P3, LOC102724023, LOC102724159, LOC102724594, LOC102724652, LOC101930100, LOC105377134, AJ009632.2, LINC01549, BTG3, MRPL39,
APP, LTN1, RWDD2B, CCT8, SOD1, ENSG00000234509, HUNK, MIS18A, CFAP298, CFAP298-TCP10L, SYNJ1, PAXBP1-AS1, PAXBP1, EPCIP-AS1, TMEM50B, GART, SON, DONSON, SLC5A3, MRPS6, ENSG00000272657, KCNE1, ENSG00000288711, CBR1, ENSG00000289001,
ENSG00000230212, DOP1B, CBR3-AS1, MORC3, AP000692.2, CHAF1B, CLDN14, HLCS, AP001432.1, ETS2, ENSG00000205622, GET1, GET1-SH3BGR, FAM3B, MX2, MX1, ENSG00000227702, RIPK4, ENSG00000289513, ZBTB21, ZNF295-AS1, UMODL1-AS1, ABCG1, RSPH1, RSPH1-DT,
AP001625.2, PDE9A, NDUFV3, U2AF1, ENSG00000286549, HSF2BP, RRP1B, AATBC, AGPAT3, ENSG00000288593, TRAPPC10, PFKL, CFAP410, AP001062.2, LRRC3, LRRC3-DT, ENSG00000274225, ENSG00000228709, ENSG00000182912, ITGB2, SLX9, LINC01547, POFUT2, ENSG00000223768, ENSG00000288842,
COL18A1, COL18A1-AS2, MIR6815, ENSG00000288885, LOC101928796, COL6A1, FTCD, MCM3AP, YBEY, C21orf58, PCNT, LOC128092249, PRMT2, IL17RA, TMEM121B, BCL2L13, ATP6V1E1, LINC00528, DGCR2, AC004471.1, SLC25A1, HIRA, MRPL40, UFD1-AS1, C22orf39,
SEPTIN5, SEPT5-GP1BB, GNB1L, RTL10, ENSG00000289960, TXNRD2, ARVCF, TANGO2, DGCR8, MIR3618, MIR1306, ZDHHC8, RTN4R, DGCR6L, AC007663.3, ENSG00000188280, KLHL22, TMEM191A, CRKL, LINC01637, ENSG00000284060, LRRC74B, ENSG00000206145, ENSG00000290799, BCRP2,
HIC2, LOC107985532, MIR301B, ENSG00000284630, AP000553.9, MAPK1, PPM1F, ENSG00000224086, TOP3B, IGLVV-66, ENSG00000233720, IGLV6-57, ENSG00000286129, IGLV9-49, IGLVI-42, ZNF280B, ZNF280A, PRAME, PRAME-AS, GNAZ, RSPH14, RAB36, ZDHHC8BP, LOC124900476, ENSG00000224277,
GUSBP11, ENSG00000290440, CHCHD10, SMARCB1, SLC2A11, AP000350.5, ENSG00000251357, CABIN1, GGT5, ENSG00000215464, SPECC1L, SPECC1L-ADORA2A, ADORA2A, SNRPD3, GUCD1, GGT1, BCRP3, ENSG00000284233, KIAA1671, CRYBB2P1, GRK3, GRK3-AS1, TFIP11, TFIP11-DT, TPST2,
MIAT, ENSG00000226912, XBP1, Z93930.2, Z93930.3, ZNRF3-AS1, EMID1, AP1B1, ENSG00000290778, THOC5, ENSG00000233010, ASCC2, MTMR3, CASTOR1, RNF215, MTFP1, SEC14L4, SEC14L6, ENSG00000225774, PES1, OSBP2, RN7SL633P, SMTN, AC005005.3, SELENOM,
RNF185, MIR3928, LIMK2, PATZ1, ENSG00000213888, SFI1, PISD, PRR14L, DEPDC5, ENSG00000230866, RFPL2, SLC5A4-AS1, RTCB, FBXO7, ENSG00000236054, HMGXB4, MCM5, MB, RBFOX2, APOL4, APOL2, MIR6819, CACNG2, ENSG00000234688, MPST,
TST, MFNG, CARD10, LGALS2, GGA1, SH3BP1, ENSG00000285304, PDXP-DT, PDXP, LGALS1, ENSG00000100101, NOL12, GCAT, ANKRD54, MIR658, MICALL1, POLR2F, C22orf23, PLA2G6, MAFF, TMEM184B, CSNK1E, KDELR3, DDX17, CBY1,
FAM227A, TOMM22, ENSG00000228274, GTPBP1, SUN2, DNAL4, NPTXR, APOBEC3B, APOBEC3C, ENSG00000284554, APOBEC3F, CBX7, RPL3, SNORD43, MIEF1, ATF4, RPL4P6, MRTFA, SLC25A17, ST13, XPNPEP3, RBX1, EP300, MIR1281, CHADL,
TEF, DESI1, XRCC6, CCDC134, SREBF2, TNFRSF13C, CENPM, NDUFA6, NDUFA6-DT, AL021878.2, CYP2D6, TCF20, ENSG00000182057, LOC101927344, SERHL2, RRP7BP, POLDIP3, Z93241.1, RNU12, CYB5R3, PACSIN2, TTLL1, BIK, MCAT, TTLL12,
Z82214.1, EFCAB6, EFCAB6-DT, PNPLA3, SAMM50, ENSG00000224856, LINC00229, PRR5, PRR5-ARHGAP8, NUP50, NUP50-DT, SIRAL2, SMC1B, RIBC2, ATXN10, LOC730668, LOC124905134, PPARA, CDPF1, ENSG00000289858, TRMU, LINC02925, TBC1D22A, TRCR1, TAFA5,
BRD1, ALG12, CRELD2, BX539320.1, PIM3, MOV10L1, SELENOO, TRABD-AS1, ENSG00000273137, TUBGCP6, ENSG00000288871, HDAC10, MAPK12, PLXNB2, DENND6B, PPP6R2, ADM2, KLHDC7B, SYCE3, MAPK8IP2, ARSA, ENSG00000289244, RNU6-409P, RPL23AP82, CRBN,
ENSG00000144455, LOC124906209, ARL8B, SSUH2, OXTR, SRGAP3, SRGAP3-AS4, SETD5, THUMPD3-AS1, MTMR14, CPNE9, BRPF1, OGG1, CAMK1, TADA3, ARPC4, ARPC4-TTLL3, RPUSD3, JAGN1, IL17RC, ENSG00000288550, CRELD1, PRRT3-AS1, EMC3, ENSG00000291224,
AC022007.1, FANCD2, ENSG00000291078, IRAK2, TATDN2, ENSG00000272410, ENSG00000289763, SEC13, ENSG00000287964, ATG7, VGLL4, TAMM41, PPARG, TSEN2, RAF1, ENSG00000290072, RPL32, IQSEC1, NUP210, ENSG00000223398, HDAC11, HDAC11-AS1, LINC00620, ENSG00000228242, ENSG00000290044,
XPC, LSM3, SLC6A6, NR2C2, FGD5-AS1, EAF1, METTL6, BTD, ANKRD28, AC090953.2, DPH3, OXNAD1, KAT2B, SGO1, ENSG00000231304, UBE2E1, ENSG00000223791, NR1D2, THRB, ENSG00000228791, ENSG00000272554, TOP2B, MIR4442, NGLY1, NEK10,
AC099535.2, ENSG00000271943, ENSG00000272282, EOMES, CMC1, ENSG00000287774, STT3B, ENSG00000288926, CMTM8, AC097639.1, CMTM7, CMTM6, TRIM71, GLB1, TMPPE, FBXL2, LOC124909362, ITGA9-AS1, VILL, PLCD1, XYLB, EXOG, GORASP1, TTC21A, CSRNP1,
AC092053.2, SLC25A38, AC104850.2, RPSA, AC099332.1, MYRIP, ZNF621, LOC105377043, CTNNB1, ULK4, TRAK1, VIPR1, ZBTB47, ENSG00000230084, HHATL, CCDC13-AS1, ANO10, ABHD5, TCAIM, AC104187.1, ZNF852, ZNF35, ENSG00000236869, KIAA1143, KIF15,
TMEM42, MIR564, SACM1L, ENSG00000230530, LZTFL1, AC099782.2, CCR1, RTP3, ENSG00000288718, NBEAL2, SETD2, ENSG00000227398, SNORD13P3, KIF9, KLHL18, CSPG5, SMARCC1, MAP4, NME6, ENSG00000289043, PLXNB1, UQCRC1, SLC26A6, CELSR3, ENSG00000228350,
NCKIPSD, IP6K2, ARIH2, ARIH2OS, WDR6, NDUFAF3, DALRD3, IMPDH2, AC137630.3, CCDC71, KLHDC8B, USP4, GPX1, DAG1, BSN, BSN-DT, RNF123, MST1, GMPPB, INKA1, UBA7, TRAIP, MST1R, AC105935.1, GNAI2,
LINC03143, SEMA3B, MIR6872, HYAL3, NAA80, HYAL2, LOC101928965, HEMK1, DOCK3, MIR4787, MANF, ENSG00000288988, RBM15B, TEX264, LOC124906237, GRM2, PARP3, RRP9, PCBP4, ABHD14B, ABHD14A-ACY1, ABHD14A, ENSG00000272762, ALAS1, ENSG00000173366,
PPM1M, TWF2, GLYCTK, PHF7, BAP1, SEMA3G, NISCH, UQCC5, GNL3, PBRM1, SNORD19, ENSG00000252787, ENSG00000280904, GLT8D1, SPCS1, STIMATE, STIMATE-MUSTN1, RFT1, AC097015.1, ACTR8, ERC2, CCDC66, ARHGEF3, IL17RD, APPL1,
HESX1, SLMAP, AC137936.1, ABHD6, PXK, PDHB, KCTD6, AC116036.2, ENSG00000240097, CEP15, PTPRG-AS1, C3orf49, THOC7, SCAANT1, MAGI1-IT1, SLC25A26, AC114401.1, SUCLG2, SUCLG2-DT, EOGT, ENSG00000244513, TMF1, ARL6IP5, FOXP1, EIF4E3,
ENSG00000163602, SHQ1, PPP4R2, FAM86DP, LINC02018, ENSG00000272710, ENSG00000290410, ENSG00000241622, CADM2, CHMP2B, MIR4795, PROS1, ARL13B, CRYBG3, ENSG00000282527, RIOX2, ENSG00000244153, DCBLD2, AC091212.1, ENSG00000184220, FILIP1L, ENSG00000243974, NIT2, TFG, SENP7,
PCNP, RPL24, ENSG00000244119, NXPE3, NFKBIZ, ENSG00000241754, CBLB, ENSG00000288848, ENSG00000242759, DUBR, ENSG00000239828, LINC01990, LINC00636, CD47, IFT57, PHLDB2, ABHD10, C3orf52, GRAMD1C, ZDHHC23, AC128687.2, ZBTB20, LINC03051, IGSF11, B4GALT4,
ARHGAP31-AS1, POGLUT1, TIMMDC1, ENSG00000272662, CD80, ADPRH, ENSG00000272967, COX17, GSK3B, GSK3B-DT, NDUFB4, HGD, STXBP5L, AC072026.2, POLQ, GOLGB1, ENSG00000288868, CSTA, FAM162A, EIF4BP8, HSPBAP1, SEC22A, ENSG00000288806, CCDC14, ROPN1,
KALRN, UMPS, ENSG00000288713, HEG1, ZNF148, ENSG00000289324, OSBPL11, LOC105374312, ENSG00000284660, FAM86JP, LINC02614, AC092903.2, ALG1L1P, SLC41A3, SLC41A3-AS1, ALDH1L1, LOC124909426, LOC105374088, AC063919.1, KLF15, ZXDC, TXNRD3, PLXNA1, MIR6825, MCM2,
TPRA1, ABTB1, RUVBL1, GATA2, RPN1, CNBP, LOC105374101, COPG1, H1-10, ENSG00000206417, RPL32P3, MBD4, IFT122, PLXND1, TMCC1-DT, PIK3R4, AC097105.1, CPNE4, DNAJC13, UBA5, ACAD11, NPHP3, NPHP3-AS1, NPHP3-ACAD11, ENSG00000201827,
PCCB, STAG1, STAG1-DT, NCK1, NCK1-DT, ARMC8, MRAS, ESYT3, CEP70, FAIM, SLC25A36, ENSG00000249540, RNF7, ENSG00000285558, ATP1B3, TFDP2, TRPC1, AC072028.1, PCOLCE2, ENSG00000241592, DIPK2A, PLOD2, PLSCR4, PLSCR1, HLTF,
HLTF-AS1, HPS3, CP, TM4SF1, TM4SF1-AS1, COMMD2, RNF13, EIF2A, SELENOT, ENSG00000244668, SIAH2, ENSG00000289005, MED12L, AADACP1, DHX36, MISO1, LEKR1, LINC00881, ENSG00000289409, LINC00880, CCNL1, RSRC1, MLF1, MLF1-DT, GFM1,
LOC100287290, MFSD1, AC080013.5, IQCJ-SCHIP1, IL12A, C3orf80, IL12A-AS1, TRIM59, TRIM59-IFT80, NMD3, SPTSSB, RPL23AP42, LINC01322, ZBBX, GOLIM4, ENSG00000206120, RPL21P43, ACTRT3, AC078802.1, GPR160, SKIL, RPL22L1, EIF5A2, AC061708.1, TNFSF10,
LINC02068, NCEH1, AC108667.2, ECT2, NLGN1, MIR7977, LINC02015, ZMAT3, PIK3CA, PIK3CA-DT, KCNMB3, ENSG00000240429, ZNF639, MFN1, NDUFB5, MRPL47, ENSG00000288698, H3P13, USP13, CCDC39-AS1, CCDC39, AC125613.1, SOX2-OT, DCUN1D1, MCCC1,
YEATS2, PARL, RPSAP31, ENSG00000283765, RPS3P3, DVL3, VWA5B2, MIR1224, EIF4G1, POLR2H, THPO, ENSG00000289500, CHRD, EPHB3, MAGEF1, LOC107986163, ENSG00000288576, EHHADH, MIR5588, TMEM41A, TMEM41A-DT, LIPH, SENP2, MIR548AQ, IGF2BP2,
ETV5, LINC02043, MCF2L2P1, ENSG00000289971, ST6GAL1, SST, AC092941.2, AC022498.1, LPP, LPP-AS2, ENSG00000288794, P3H2, P3H2-AS1, CLDN1, IL1RAP, GMNC, CCDC50, LINC02028, HES1, AC117469.1, ENSG00000271483, ATP13A3, ENSG00000233058, ENSG00000231770, LSG1,
FAM43A, LOC124909475, ACAP2, RNU6ATAC24P, PPP1R2, AC069213.1, ENSG00000282206, ENSG00000289929, TNK2, ENSG00000289747, ENSG00000260261, SDHAP1, RNU7-18P, UBXN7, FBXO45, WDR53, AC092933.2, NCBP2, NCBP2AS2, MELTF-AS1, MELTF, SDHAP4, FYTTD1, DRC9, RPL35A,
LMLN, ENSG00000226435, ENSG00000291192, ENSG00000290937, ENSG00000242686, PCGF3-AS2, CPLX1, TMEM175, GAK, DGKQ, CTBP1, CTBP1-DT, MAEA, UVSSA, AC147067.1, FAM53A, SLBP, FGFR3, NSD2, NELFA, NICOL1, POLN, HAUS3, ENSG00000290263, MXD4,
RNF4, TNIP2, SH3BP2, ADD1, SLC75A1, ENSG00000249673, HTT, ENSG00000216560, ADRA2C, FAM86EP, ENSG00000253917, ENSG00000284727, ENSG00000290888, TMEM128, ENSG00000289032, LYAR, ZBTB49, STX18, STX18-AS1, ENSG00000286176, MAN2B2, MRFAP1, MRFAP1L2, LINC02482, LINC02481,
MRFAP1L1, KIAA0232, TBC1D14, TADA2B, CFAP184, SH3TC1, GPR78, ENSG00000284636, FAM86KP, LOC105369250, ENSG00000284648, SLC2A9-AS1, WDR1, ENSG00000289865, AC007370.1, RAB28, NKX3-2, BOD1L1, MIR5091, ENSG00000250634, CPEB2, CPEB2-DT, CC2D2A, ENSG00000286280, QDPR,
CLRN2, LAP3, SLIT2, PACRGL, ENSG00000251516, PPARGC1A, DHX15, PI4K2B, SMIM20, RBPJ, TBC1D19, PGCKA1, RELL1, PGM2, KLF3, ENSG00000231160, RNA5SP158, TLR1, TLR6, RFC1, KLB, SMIM14, SMIM14-DT, UBE2K, PDS5A,
LINC02265, RPL37P14, RBM47, NSUN7, ENSG00000249216, KCTD8, GUF1, GNPDA2, COMMD8, LOC107986277, ATP10D, ENSG00000286294, NIPAL1, CNGA1, TEC, FRYL, OCIAD1, LRRC66, USP46, USP46-DT, RASL11B, CHIC2, ENSG00000287534, SRD5A3, ENSG00000288695,
TMEM165, EXOC1, CEP135, EXOC1-AS1, CRACD, AASDH, ENSG00000269921, SRP72, ENSG00000289393, POLR2B, EPHA5, EPHA5-AS1, LOC105377261, CENPC, UBA6, UBA6-DT, ENSG00000162840, ENSG00000289942, ENSG00000248547, ENAM-AS1, UTP3, RUFY3, AC009570.1, MOB1B, MOB1B-AS1,
COX18, ALB, AFP, ENSG00000249970, RASSF6, MTHFD2L, AC093677.2, BTC, PARM1, G3BP2, USO1, NAAA, SDAD1, NUP54, ENSG00000286074, FAM47E, FAM47E-STBD1, SOWAHB, SEPTIN11, ENSG00000289586, CCNI, ENSG00000289496, CNOT6L, ENSG00000289379, MRPL1,
ENSG00000248926, FRAS1, ANXA3, BMP2K, PAQR3, ENSG00000249307, PRDM8, CFAP299, RASGEF1B, HNRNPDL, THAP9, THAP9-AS1, LIN54, COQ2, HELQ, MRPS18C, ABRAXAS1, GPAT3, WDFY3, WDFY3-AS2, AFF1, C4orf36, PKD2, HERC6, HERC5,
PYURF, PIGY, PIGY-DT, HERC3, NAP1L5, TIGD2, SMARCAD1, SMARCAD1-DT, UNC5C, ENSG00000271474, METAP1, LAMTOR3, DNAJB14, BANK1, SLC39A8, ENSG00000248161, MANBA, UBE2D3, ENSG00000246560, CISD2, CENPE, ENSG00000248740, AC004069.1, TET2, TBCK,
AIMP1, SGMS2, CYP2U1, CYP2U1-AS1, RPL34, RPL34-DT, OSTC, ETNPPL, MCUB, PLA2G12A, GAR1, GAR1-DT, ELOVL6, LOC105377366, FAM241A, PRSS12, ENSG00000291201, SYNPO2, ARLN, PDE5A, MAD2L1, ENSG00000250938, PRDM5, RNU6-948P, ANXA5,
CCNA2, BLTP1, AFG2A, NUDT6, LOC124900774, LINC01091, ANKRD50, FAT4, AC097462.3, INTU, HSPA4L, LINC02615, SCLT1, C4orf33, NOCT, RN7SL382P, NDUFC1, NAA15, RAB33B-AS1, RAB33B, ENSG00000145391, MGST2, ENSG00000290022, MAML3, ELMOD2,
TBC1D9, ENSG00000273472, RNF150, NOAZFP, USP38, USP38-DT, GUSBP5, SMAD1, ENSG00000151611, ZNF827, SLC10A7, ENSG00000288998, PRMT9, ARHGAP10, NR3C2, LRBA, RPS3A, PRSS48, FHIP1A, FBXW7, MIR4453HG, MIR4453, ARFIP1, TIGD4, TRIM2,
ENSG00000288637, MND1, TMEM131L, TLR2P1, DCHS2, PLRG1, ENSG00000287770, FGG, ENSG00000250910, ENSG00000250398, GASK1B-AS1, TMEM144, PPID, NPY1R, KLHL2, TMEM192, MSMO1, DDX60L, SH3RF1, NEK1, CLCN3, HPF1, ENSG00000198948, AADAT, ENSG00000290017,
LINC02268, SPATA4, SPCS3, SPCS3-AS1, ENSG00000289149, ENSG00000289520, NEIL3, AGA, WWC2, WWC2-AS2, CDKN2AIP, LINC02363, CASP3, PRIMPOL, CENPU, ACSL1, AC084871.1, SLC25A4, SNX25, CCDC110, ENSG00000249679, PDLIM3, TLR3, KLKB1, AC107050.1,
FAT1, ENSG00000249378, ENSG00000289879, FRG1, FRG1-DT, ENSG00000250053, SDHA, CCDC127, ENSG00000286001, ENSG00000248925, PDCD6, PDCD6-AHRR, EXOC3, ENSG00000221990, SLC9A3-OT1, ENSG00000225138, CEP72, ENSG00000249650, TPPP, ENSG00000289088, ENSG00000247872, BRD9, TRIP13, TERT, LINC01511,
ENSG00000279908, ENSG00000271119, ENSG00000291055, ENSG00000288549, MRPL36, AC106799.1, MED10, ENSG00000287031, TENT4A, CFAP90, MTRR, FASTKD3, CCT5, ATPSCKMT, CMBL, MARCHF6, MARCHF6-DT, ENSG00000280017, ENSG00000250106, DAP, DAP-DT, NENFP3, DNAH5, TRIO, ENSG00000286970,
MARCHF11, GUSBP1, PURPL, ENSG00000259786, C5orf22, DROSHA, PDZD2, GOLPH3, ENSG00000272086, MTMR12, SUB1, NPR3, ENSG00000250914, AMACR, ENSG00000289791, LOC124900957, ENSG00000290548, RAI14, AC025754.1, TTC23L, TTC23L-AS1, RAD1, BRIX1, PRLR, SPEF2,
WDR70, ENSG00000248461, LIFR-AS1, ENSG00000250629, AC008964.1, DAB2, ENSG00000289699, RPL37, FBXO4, SELENOP, AC008945.2, PRELID3BP5, AC008875.3, ENSG00000286656, ENSG00000289206, ENSG00000177738, ENSG00000251131, ANXA2R, ZBTB35, NIM1K, HMGCS1, ENSG00000188850, TMEM267, AC114956.3, C5orf34
